pyrimidine-5'-nucleotide nucleosidase activity
Escherichia coli K-12, Gene Ontology annotations

Catalysis of the reaction: H2O + a pyrimidine 5'-nucleotide = ribose-5-phosphate + a pyrimidine.

Identifier: GO:0047405
Parent terms: is a hydrolase activity, hydrolyzing N-glycosyl compounds
Aspect: molecular function
Evidence codes: IBA biological aspect of ancestor; IDA direct assay; IEA electronic annotation

Genes annotated directly (1):
- ppnN (nucleotide 5'-monophosphate nucleosidase): enables, IDA PMID:27941785; IEA; IBA
